Gene set: store-operated calcium channel activity
Species: Homo sapiens
Database: Harmonizome dataset GO Molecular Function Annotations 2023
Description: A ligand-gated ion channel activity which transports calcium in response to emptying of intracellular calcium stores. (Gene Ontology, GO_0015279)
Link: http://amigo.geneontology.org/amigo/term/GO:0015279
Set type: molecular function
Association: gene-molecular function associations from curated gene annotations
Measurement: association by literature curation

Genes (10):
- ORAI3 (ORAI calcium release-activated calcium modulator 3)
- ORAI2 (ORAI calcium release-activated calcium modulator 2)
- TRPM2 (transient receptor potential cation channel subfamily M member 2)
- ORAI1 (ORAI calcium release-activated calcium modulator 1)
- TRPC4 (transient receptor potential cation channel subfamily C member 4)
- TRPC6 (transient receptor potential cation channel subfamily C member 6)
- TRPC5 (transient receptor potential cation channel subfamily C member 5)
- STIM2 (stromal interaction molecule 2)
- TRPC3 (transient receptor potential cation channel subfamily C member 3)
- TRPC1 (transient receptor potential cation channel subfamily C member 1)
